Organism: Homo sapiens
Source: Enrichr library PFOCR Pathways 2023
Set type: genes read from a pathway figure of a published paper
Resource: https://pfocr.wikipathways.org/

Genes (11):
CD44, CXCR4, EGF, EGFR, HGF, IL6R, MET, STAT3, TGFB1, TNC, ZEB1

Set: PMC4211615 F1
Study: PMC4211615
